GO term: organophosphate biosynthetic process
Species: Homo sapiens
Database: Gene Ontology annotations
Description: The chemical reactions and pathways resulting in the biosynthesis of deoxyribose phosphate, the phosphorylated sugar 2-deoxy-erythro-pentose.
Identifier: GO:0090407
Parent terms: is a biosynthetic process; is a organophosphate metabolic process
Child terms with annotated genes: phospholipid biosynthetic process (236); thiamine diphosphate biosynthetic process (5); molybdopterin cofactor biosynthetic process (6); inositol phosphate biosynthetic process (11); phosphagen biosynthetic process (4); pyridoxal 5'-phosphate biosynthetic process (2); glyceraldehyde-3-phosphate biosynthetic process (4); glycerol-3-phosphate biosynthetic process (6); deoxyribose phosphate biosynthetic process (19); ribose phosphate biosynthetic process (163); carbamoyl phosphate biosynthetic process (1); D-xylulose 5-phosphate biosynthetic process (1); nucleoside phosphate biosynthetic process (284)
Aspect: biological process
Further genes annotated only to more specific terms: 543
Evidence codes: IEA electronic annotation

Genes annotated directly: involved in, IEA (11):
- PRPS1 (phosphoribosyl pyrophosphate synthetase 1)
- PRPS2 (phosphoribosyl pyrophosphate synthetase 2)
- FDPS (farnesyl diphosphate synthase)
- IP6K2 (inositol hexakisphosphate kinase 2)
- IP6K3 (inositol hexakisphosphate kinase 3)
- CPS1 (carbamoyl-phosphate synthase 1)
- IP6K1 (inositol hexakisphosphate kinase 1)
- CTPS1 (CTP synthase 1)
- CAD (carbamoyl-phosphate synthetase 2, aspartate transcarbamylase, and dihydroorotase)
- CTPS2 (CTP synthase 2)
- PRPS1L1 (phosphoribosyl pyrophosphate synthetase 1 like 1)
